# atrial heart septal defect 5

Organism: Rattus norvegicus
Source: Rat Genome Database disease ontology annotations
Evidence codes: ISO sequence orthology

An atrial heart septal defect type 5 that has material basis in heterozygous mutation in the ACTC1 gene on chromosome 15q14.

Genes annotated directly (1):
- Actc1 (actin, alpha, cardiac muscle 1): ISO from CTD; ISO from OMIM; ISO from ClinVar PMID:18458017

Identifier: DOID:0110110
Synonyms: ASD5; atrial septal defect 5
Parent terms: is a autosomal dominant disease; is a atrial heart septal defect
